Gene set: PMC2914056__F6
Species: Homo sapiens
Database: Harmonizome dataset PFOCR Pathway Figure Associations 2023
Description: Pathway packaging of the 'biopolymer metabolic process' module (Pathway Figure Optical Character Recognition, )
Study: PMC2914056
Link: https://pfocr.wikipathways.org/figures/PMC2914056__F6.html
Set type: pathway

Genes (15):
BRIP1, CCND1, CDC25A, CDC25C, E2F1, FANCA, H2AX, JUN, MSH2, MSH6, NBN, PLK3, RPA1, RPA2, TP53BP1
